Organism: Homo sapiens
Source: Probes & Drugs

Targets (16):
- GABRB1 (gamma-aminobutyric acid type A receptor subunit beta1): biochemical pActivity 6.62
- GABRG1 (gamma-aminobutyric acid type A receptor subunit gamma1): biochemical pActivity 6.62
- GABRA4 (gamma-aminobutyric acid type A receptor subunit alpha4): biochemical pActivity 6.62
- GABRA6 (gamma-aminobutyric acid type A receptor subunit alpha6): biochemical pActivity 6.62
- GABRP (gamma-aminobutyric acid type A receptor subunit pi): biochemical pActivity 6.62
- GABRG3 (gamma-aminobutyric acid type A receptor subunit gamma3): biochemical pActivity 6.62
- GABRE (gamma-aminobutyric acid type A receptor subunit epsilon): biochemical pActivity 6.62
- GABRQ (gamma-aminobutyric acid type A receptor subunit theta): biochemical pActivity 6.62
- GABRG2 (gamma-aminobutyric acid type A receptor subunit gamma2): biochemical pActivity 6.62
- GABRA3 (gamma-aminobutyric acid type A receptor subunit alpha3): biochemical pActivity 6.62
- GABRB2 (gamma-aminobutyric acid type A receptor subunit beta2): biochemical pActivity 6.62
- GABRD (gamma-aminobutyric acid type A receptor subunit delta): biochemical pActivity 6.62
- GABRB3 (gamma-aminobutyric acid type A receptor subunit beta3): biochemical pActivity 6.62
- GABRA2 (gamma-aminobutyric acid type A receptor subunit alpha2): biochemical pActivity 6.62
- GABRA1 (gamma-aminobutyric acid type A receptor subunit alpha1): biochemical pActivity 6.62
- GABRA5 (gamma-aminobutyric acid type A receptor subunit alpha5): biochemical pActivity 6.62

Compound: PITRAZEPINE
